Gene set: infertility
Species: Homo sapiens
Database: Harmonizome dataset GWASdb SNP-Phenotype Associations
Description: Inability to reproduce after a specified period of unprotected intercourse. Reproductive sterility is permanent infertility. (Experimental Factor Ontology, EFO_0000545)
Link: http://jjwanglab.org/gwasdb/gwasdb2/gwasdb2/go_trait/HP:0000789
Set type: phenotype
Association: gene-phenotype associations by manual GWAS curation
Measurement: genetic association by data aggregation from genome-wide association and other genetic association studies

Genes (23):
- PDE3A (phosphodiesterase 3A)
- NTM (neurotrimin)
- CRACR2A (calcium release activated channel regulator 2A)
- PCSK5 (proprotein convertase subtilisin/kexin type 5)
- MACROD2 (mono-ADP ribosylhydrolase 2)
- CNTN5 (contactin 5)
- LINGO2 (leucine rich repeat and Ig domain containing 2)
- EPSTI1 (epithelial stromal interaction 1)
- ROBO1 (roundabout guidance receptor 1)
- DSCAML1 (DS cell adhesion molecule like 1)
- USP8 (ubiquitin specific peptidase 8)
- DPF3 (double PHD fingers 3)
- NELL1 (neural EGFL like 1)
- CSMD1 (CUB and Sushi multiple domains 1)
- LOC100288181
- PKNOX2 (PBX/knotted 1 homeobox 2)
- PEBP4 (phosphatidylethanolamine binding protein 4)
- STK32C (serine/threonine kinase 32C)
- SGSM1 (small G protein signaling modulator 1)
- ARHGAP42 (Rho GTPase activating protein 42)
- SLC35F4 (solute carrier family 35 member F4)
- TEX36 (testis expressed 36)
- PSAT1 (phosphoserine aminotransferase 1)
